Relations of Homo sapiens ANKRD20A1 in curated interaction databases, through Pathway Commons

ANKRD20A1 interacts with ANKRD20A2P (BioGRID) [PMID 33961781]; ANKRD20A4P (BioGRID) [PMID 33961781]; BMI1 (IntAct) [PMID 34316702]; DYNLL2 (BioGRID) [PMID 33961781]; EIPR1 (BioGRID) [PMID 33961781]; MTCL3 (BioGRID) [PMID 33961781]; NFATC1 (IntAct/BioGRID) [PMID 25609649]; PDZRN3 (BioGRID) [PMID 33961781]; PTPN5 (BioGRID) [PMID 33961781].